# regulation of phosphatidylinositol dephosphorylation

Organism: Bos taurus
Source: Gene Ontology annotations
Aspect: biological process
Evidence codes: IEA electronic annotation

Any process that modulates the frequency, rate or extent of the chemical reaction involving the removal of one or more phosphate groups from a phosphatidylinositol.

Genes annotated directly (2):
- MTMR2 (myotubularin related protein 2): involved in, IEA
- MTMR3 (myotubularin related protein 3): involved in, IEA

Identifier: GO:0060304
Synonyms: regulation of phosphoinositide dephosphorylation
Parent terms: is a regulation of dephosphorylation; is a regulation of macromolecule metabolic process; is a regulation of phospholipid metabolic process
Regulates: regulates phosphatidylinositol dephosphorylation
